Organism: Homo sapiens
Source: Rat Genome Database disease ontology annotations
Evidence codes: EXP inferred from experiment; ISO sequence orthology

Genes annotated directly (3):
- ABCB1 (ATP binding cassette subfamily B member 1): EXP from CTD PMID:20627697
- CRHR1 (corticotropin releasing hormone receptor 1): EXP from CTD PMID:28434951
- DUSP6 (dual specificity phosphatase 6): ISO PMID:24155322

Disease: Postoperative Pain
Pain during the period after surgery.
Identifier: DOID:9003971
Synonyms: Postoperative Pains
Parent terms: is a Pain; is a Postoperative Complications
